Organism: Homo sapiens
Source: ChEA3 tissue library, lymphatic
Content: genes co-expressed with the factor in samples of this tissue

Co-expressed genes (300):
BUB1B-PAK6, RP11-111F5.6, PRSS45P, SETP20, KRT18P27, DRC12, RP5-892G5.2, OTUD6B, RP11-72K17.2, RP11-151G12.2, KRT18P42, NCAPGP1, CICP22, RFESDP1, RP11-578F21.9, RPL7L1P11, GS1-388B5.4, RP11-366I13.3, RP11-753C18.8, AC023128.2, ACTR3P2, OR6R1P, RP5-879K22.1, CTD-2323K18.2, MSL3B,
CCT4P1, CLK3P2, RPSAP57, RP11-69L16.6, RP11-445O16.2, SHLD3, SLC25A15P4, RP11-11A9.1, SLC25A39P2, RAB41, RPS12P31, COX7A2P1, EEF1E1P1, CTA-85E5.7, C6orf58, CD164, LYPLA1, C16orf96, CTA-440B3.1, RP11-680L20.1, DAZAP2P1, FKBP4P7, HMGN1P15, PRMT6, CTD-2224J9.8,
MRRFP1, RP11-395C3.1, RP11-214J9.1, RP11-192B18.1, USP9YP8, HNRNPCP1, NUFIP1, IGLV5-52, TAS2R16, MBLAC2, PRR13P7, RARRES2P10, ZNF736P11Y, KRT8P51, POLR3B, RP11-543B16.2, RP11-11A9.2, USP9YP20, RP1-232L22__A.1, AC034198.7, TIGD6, ORC5, ACOT8, RP4-657E11.10, RPL35AP3,
RP11-312J18.3, KRT8P3, AC011290.5, GTF2H2C_2, C8orf44-SGK3, RP11-556O9.3, RP11-751L19.1, CYP4F9P, SUPT20HL1, TAAR4P, RP11-316E14.2, GDF9, EMX1, ALG1L3P, RP11-629P16.1, RP11-385D13.1, HSD17B1P1, THAP10, MTCO3P29, GTF2IP14, STRAP, ZNF749, TVP23B, RBM45, CMAS,
MRPL19, ZMYND12, HERC2P10, VDAC1P12, RESP18, TRBVA, RP4-796I17.5, TMEM186, RP11-322L17.1, RP11-47F1.1, SLC35B3, TSNAXIP1, KATNBL1P4, CYP11B1, RP11-136H13.2, AC007562.1, IMPDH1P4, AC005722.4, FAUP1, HMGB3P2, CDK7, LAMTOR3, SLC9B1P2, VEZT, RP11-160A9.3,
CYCSP33, RP11-739N20.3, AC025750.7, OXCT2P1, HMGN1P26, MTND4LP24, YWHAQ, RPS5P2, GJA1P1, RP11-241F15.10, AL356585.1, AL356585.2, HMGB1P31, CYLC1, GTF2E1, RPL10AP3, RP13-210D15.8, THOC2, OR2AF1P, RPP40, ELOVL5, RP1-164F3.8, TMED10P1, CCDC43, OSTC,
MTHFSD, CCDC15, PRMT5P1, GPS2P2, ZNF670, ANKRD13C, NIP7P3, ZSWIM3, RP11-19G24.2, SRP54, MTND2P16, DPY19L2P4, NAA20, ENOPH1, MRPS35, TAS2R20, SULT1C2P2, XBP1P1, CFL1, TMEM218, DNAJC28, SFR1, SLC8A3, STT3A, SEPHS1P7,
MEAF6, RP11-126D17.1, PIGV, MICU2, RP11-19G24.1, NAT1, RP11-730A19.7, RP11-492I2.1, RP11-157L3.3, DLL3, RP11-351E7.2, HMGN1, NKPD1, TBC1D3P5, RARS1, BMS1P16, DEGS1, P2RY10BP, MTCO1P24, EEF1AKMT1, CDPF1, FRG1BP, STARD3NL, TMEM123, OOEP,
HUS1B, TRGV6, GFM2, TUBB8P9, TEKT3, PRRC1, ZG16B, CH17-258A22.4, AC127383.1, SQLE, RP11-651P23.4, KRT10-AS1, RP11-210N13.1, BCL2L2-PABPN1, OR52E5, RWDD4, VPS37A, RHOQP3, RP11-613F22.7, ZCCHC10, TMEM79, CPNE7, RPL7P5, OSCP1, CFL1P5,
PPIAP3, TIGD2, RP11-78H18.2, DLAT, GDF5, ATPSCKMT, OR7H1P, YRDCP2, PGM2, RPS3AP41, RP11-419M24.4, MARK2P4, PYURF, ARMC1, RP11-366M4.17, RP11-1007J8.1, TSEN15, DENR, ST13P13, CTD-3105H18.16, ZMPSTE24, JPT2, ARL6, DDX52, PPIA,
ZAR1L, ALG2, AC079753.5, NUDT15, PAPSS1, RP11-548K12.4, CINP, EIF3J, SELENOI, AP1S1, RPS26P31, CTC-470C15.1, RP4-635A23.3, TIGD7, PRKAA1, FASTKD3, RP11-157G21.2, YWHAZ, DBI, TRUB1, RP11-344L21.1, KRT89P, NDUFA5P3, GOT2P3, CRYBA1,
RP11-178C3.6, IL23R, UBA3, CH507-152C13.4, RPS20P2, PACC1, CAPZA1, RP3-520B18.1, RP3-486I3.4, PET117, MARCHF5, AC109829.2, MTCH2, DOLK, ARFGAP3, YEATS4, PARS2, UBE2G1, ERGIC2, C1GALT1C1, POLR3F, CCNB1IP1P1, RPL23AP43, RP11-38C17.1, RP1-131F15.2

Transcription factor: YY2 (YY2 transcription factor)
